Organism: Homo sapiens
Source: Harmonizome dataset HuGE Navigator Gene-Phenotype Associations
Set type: phenotype
Association: gene-phenotype associations by automated GWAS curation
Measurement: genetic association by text-mining

Genes (456):
ABCB1, ACAA1, ACBD3, ADAM17, ADAM19, ADH5, ADIPOQ, ADRB2, ADRB3, AHR, AIF1, AKR1A1, AKR1C1, AKR1C3, ALDH1L1, ALOX12, ALOX12B, ALOX15, ALOX15B, ALOX5, ALOX5AP, ALOXE3, APOA2, APOA4, APOB,
APOE, AR, ATG9B, ATM, B3GNT3, BAD, BAG1, BAG3, BAG4, BAG5, BAK1, BAX, BCL2, BCL2A1, BCL2L1, BCL2L10, BCL2L11, BCL2L12, BCL2L13, BCL2L14, BCL2L2, BCL6, BCLAF1, BHMT, BID,
BIK, BIRC3, BLM, BNIP2, BNIP3, BRAF, BRCA1, BRCA2, C1QB, C1QC, C1QTNF7, C1RL, C1S, C2, C3, C3AR1, C4A, C4BPA, C4BPB, C5, C5AR1, C6, C7, C8B, C9,
CASP1, CASP10, CASP14, CASP2, CASP3, CASP4, CASP5, CASP6, CASP7, CASP8, CASP8AP2, CASP9, CAT, CBS, CCL1, CCL11, CCL13, CCL18, CCL2, CCL20, CCL24, CCL26, CCL5, CCL7, CCL8,
CCND1, CCR1, CCR2, CCR3, CCR4, CCR5, CCR6, CCR7, CCR8, CCR9, CD14, CD180, CD209, CD28, CD40, CD46, CD55, CD59, CD7, CD79B, CD93, CDC6, CDH1, CDK4, CDKN1A,
CDKN2A, CDKN2B, CEBPA, CETP, CFB, CFD, CFH, CFHR1, CFHR5, CHMP7, CHUK, CLCA1, CLCA2, CLDN9, CLU, COMT, CR1, CR2, CREB1, CRY2, CTLA4, CTNNB1, CX3CR1, CXCL12, CXCL8,
CXCR1, CXCR2, CXCR4, CXCR5, CYBA, CYP11B1, CYP11B2, CYP17A1, CYP19A1, CYP1A1, CYP1A2, CYP1B1, CYP21A2, CYP24A1, CYP27B1, CYP2C9, CYP2E1, DEFA6, DEFB1, DEFB126, DFFB, DHFR, DLG5, DRD2, DRD3,
DRD5, DUSP2, EPHX1, EPHX2, ERCC1, ERCC2, ERCC3, ERCC5, ERCC6, ESR1, ESR2, EZH2, FCER1A, FCER1G, FCER2, FCGR2A, FCGR3A, FCGRT, FDFT1, FGF2, FGFR4, FGG, FLT1, FN1, FPGS,
G6PD, GH1, GHR, GHRL, GOLGA7, GPX1, GPX2, GPX3, GPX4, GSTM1, GSTM3, GSTP1, GSTT1, H2AX, HAVCR2, HES7, HLA-A, HLA-B, HLA-C, HLA-DQB1, HLA-DRB1, HMGCS1, HMGCS2, HP, HRK,
HSD17B1, HSD17B2, HSD3B1, HSD3B2, ICAM1, ICAM2, ICAM3, ICAM4, ICAM5, ICOS, IDH1, IFNG, IFNGR2, IGF1, IGF1R, IGF2, IGF2R, IGFBP1, IGFBP3, IKBKB, IL10, IL12A, IL12B, IL15, IL16,
IL18, IL18RAP, IL1A, IL1B, IL1R1, IL1R2, IL1RN, IL2, IL4, IL4R, IL5, IL6, IL6R, IL7R, INSL3, IRF4, IRF8, ITGB2, ITGB3, JAK3, KIR2DL1, KIR2DL2, KIR2DL3, KIR2DL5A, KIR2DS1,
KIR2DS2, KIR2DS3, KIR2DS4, KIR2DS5, KIR3DL1, KIR3DS1, KMT5A, KRAS, KRT81, LEP, LEPR, LIG1, LIG3, LIG4, LIPC, LPL, LSP1, LTA, LY6G6F, MAP3K5, MASP2, MBD2, MBL2, MBP, MC1R,
MDM2, MGMT, MIF, MIR155, MIR202, MITF, MMP1, MMP2, MMP3, MMP9, MPO, MRE11, MSH2, MSH3, MSH5, MSMB, MTHFD1, MTHFR, MTHFS, MTR, MTRR, MYC, NAT1, NAT2, NBN,
NCF2, NCF4, NCOA3, NFKB1, NFKBIA, NFKBIB, NOD2, NOS1, NOS2, NOS3, NPAS2, NPC1, NPC2, NPY, NQO1, NR1H2, NR1H3, NR3C1, OCA2, OGG1, PARD3, PARG, PARP1, PDSS1, PGR,
POMC, PON1, PPARG, PRKDC, PRL, PRLR, PRRC2A, PTGDR, PTGDR2, PTGS1, PTGS2, PTPN1, RAC1, RAC2, RAD50, RAD51, RAD54L, RAET1L, RAG1, RAG2, REL, RFC1, RIPK1, RIPK3, RXRA,
RYR3, SECTM1, SELE, SELP, SELPLG, SERPINA6, SERPING1, SHBG, SHMT1, SHMT2, SIRT1, SLC19A1, SLC23A1, SLC23A2, SLC3A2, SLC6A3, SLC7A5, SLC7A8, SLCO1B1, SOCS1, SOCS2, SOCS3, SOCS4, SOD1, SOD2,
SOD3, SRD5A1, STAR, STARD3NL, STAT1, STAT2, STAT3, STAT4, STAT5A, STAT5B, STAT6, SUN2, TAF1, TAP2, TCN1, TERT, TGFB1, TICAM1, TIMP1, TIMP2, TIMP3, TLR1, TLR10, TLR2, TLR4,
TLR6, TLR9, TMEM260, TNF, TNFAIP8, TNFRSF1A, TNFRSF1B, TNFRSF8, TNFSF13B, TNFSF8, TOGARAM1, TP53, TRADD, TRAF1, TRAF2, TRAF5, TRAF6, TRAM1, TSLP, TSPO2, TYMS, TYR, VCAM1, VDR, VEGFA,
WRN, XPA, XRCC1, XRCC2, XRCC3, XRCC4

Gene list: Lymphoma, Non-Hodgkin
